Alphapolyomavirus mauratus: curated Gene Ontology annotations
Source: UniProt-GOA
Evidence codes: ISS sequence or structural similarity

host cell nucleus (cellular component, GO:0042025)
- P03092 (Major capsid protein VP1): located in, ISS
- P03080 (Small t antigen): located in, ISS

3'-5' DNA helicase activity (molecular function, GO:0043138)
- P03075 (Large T antigen): enables, ISS

ATP hydrolysis activity (molecular function, GO:0016887)
- P03075: enables, ISS
